main olfactory bulb mitral cell layer
Mus musculus, Alliance of Genome Resources curated wild-type expression

Identifier: EMAPA:35611
Parent terms: is a main olfactory bulb layer
Aspect: anatomical structure

Genes expressed here (295):
- Lrrtm1: (TS28, RNA in situ) PMID:12676565
- Ptprf: (TS28, RNA in situ) PMID:9784606
- Crtac1 (cartilage acidic protein 1): (TS23, RNA in situ) PMID:21817055
- Lgr5: (TS28, RNA in situ) PMID:9920770
- Egr1: (TS26, RNA in situ) PMID:21194568
- Sobp: (TS28, RNA in situ) PMID:21035105
- Unc5a: (TS24, RNA in situ) PMID:23457482; (TS28, RNA in situ) PMID:23457482
- Slc6a4: (TS28, immunohistochemistry) PMID:19625505
- Prune2: (TS28, RNA in situ) PMID:19302145
- E2f1: (TS23, RNA in situ) PMID:21194568
- Manf: (TS27, immunohistochemistry) PMID:18718866; (TS28, RNA in situ) PMID:18718866
- Emx2: (TS27, RNA in situ) PMID:8743751
- Trim24: (TS27, RNA in situ) PMID:10525195
- Ccm2: (TS28, RNA in situ) PMID:16455310
- Fam3c (FAM3 metabolism regulating signaling molecule C): (TS28, immunohistochemistry) PMID:27256505
- Maco1: (TS28, RNA in situ) PMID:15255972; (TS22, RNA in situ) PMID:15255972; 1 more
- Plxna2: (TS27, RNA in situ) PMID:11241833; (TS28, RNA in situ) PMID:11241833; 1 more
- Sall3: (TS25, RNA in situ) PMID:18260139; (TS28, RNA in situ) PMID:18260139; 1 more
- Cadps: (TS28, immunohistochemistry) PMID:16506193
- Stx12: (TS28, immunohistochemistry) PMID:12172780; (TS26, immunohistochemistry) PMID:12172780
- Kcnip4: (TS28, RNA in situ) PMID:16112838
- Fzd3: (TS28, RNA in situ) PMID:16487141
- Pitpnm2: (TS28, RNA in situ) PMID:12562526
- Prkab1: (TS28, immunohistochemistry) PMID:10098881
- Etv1: (TS26, immunohistochemistry) PMID:14627641
- Slc29a4: (TS28, RNA in situ) PMID:17408864; (TS28, immunohistochemistry) PMID:17408864
- Dvl2: (TS28, RNA in situ) PMID:16487141
- H2-Q1: (TS28, RNA in situ) PMID:26040564
- Ryr2: (TS28, RNA in situ) PMID:10788707
- Cbln2: (TS28, RNA in situ) PMID:16930405
- Snca: (TS22, immunohistochemistry) PMID:19885730; (TS27, immunohistochemistry) PMID:19885730; 2 more
- Rtn4r: (TS28, RNA in situ) PMID:14664809
- Nek6: (TS28, RNA in situ) PMID:11744387
- Ppp2r5b: (TS28, RNA in situ) PMID:15095873
- Ogdh: (TS28, RNA in situ) PMID:16901643
- Ntn1: (TS26, immunohistochemistry) PMID:11978833
- Prkaa2: (TS28, immunohistochemistry) PMID:10098881
- Gpr155: (TS28, RNA in situ) PMID:20537985
- Ern1: (TS28, RNA in situ) PMID:11146108
- Mpp4 (membrane protein, palmitoylated 4 (MAGUK p55 subfamily member 4)): (TS28, RNA in situ) PMID:12127943
- Adcy3 (adenylate cyclase 3): (TS28, immunohistochemistry) PMID:28122017; (TS28, RNA in situ) PMID:16615126
- Hdac1: (TS28, immunohistochemistry) PMID:18651664
- Adcy5: (TS28, RNA in situ) PMID:16615126
- Arid5b: (TS26, RNA in situ) PMID:21194568
- Cygb: (TS28, RNA in situ) PMID:16899760
- Gtf2ird1 (general transcription factor II I repeat domain-containing 1): (TS28, knock-in reporter) PMID:17239664
- Kcnh7: (TS28, RNA in situ) PMID:14643686
- Camk1d: (TS28, RNA in situ) PMID:17056143
- Arx: (TS28, immunohistochemistry) PMID:14992814
- Phf6: (TS28, immunohistochemistry) PMID:17698420; (TS28, RNA in situ) PMID:17698420
- Il1rapl2: (TS28, RNA in situ) PMID:11587848
- Epha5: (TS28, knock-in reporter) PMID:19326470; (TS25, RNA in situ) PMID:9221918; 3 more
- Rcan1: (TS27, RNA in situ) PMID:11231093; (TS28, RNA in situ) PMID:11231093
- Brpf1: (TS27, knock-in reporter) PMID:24646517; (TS28, knock-in reporter) PMID:24646517
- Ryr1: (TS28, RNA in situ) PMID:10788707
- Unc5d: (TS24, RNA in situ) PMID:23457482; (TS28, RNA in situ) PMID:23457482
- Pikfyve (phosphoinositide kinase, FYVE type zinc finger containing): (TS28, RNA in situ) PMID:15018809
- Adcy8: (TS28, RNA in situ) PMID:16615126; (TS27, RNA in situ) PMID:15844169
- Cdh6: (TS23, RNA in situ) PMID:17278136; (TS27, RNA in situ) PMID:17278136; 2 more
- Nrg1: (TS28, RT-PCR) PMID:16488402; (TS26, RT-PCR) PMID:16488402; 1 more
- Gfra4: (TS28, RNA in situ) PMID:10958791
- Plxna3 (plexin A3): (TS24, RNA in situ) PMID:11241833; (TS28, RNA in situ) PMID:11241833; 1 more
- Tfap2c: (TS25, RNA in situ) PMID:14572467
- Cited1 (Cbp/p300-interacting transactivator with Glu/Asp-rich carboxy-terminal domain 1): (TS28, RNA in situ) PMID:17047318
- Kcnh6: (TS28, RNA in situ) PMID:14643686
- Calb1: (TS28, immunohistochemistry) PMID:10064882
- Ace2: (TS28, immunohistochemistry) PMID:32379417
- Rufy3 (RUN and FYVE domain containing 3): (TS28, RNA in situ) PMID:15939374
- Camk1: (TS28, RNA in situ) PMID:17056143
- Utrn: (TS28, RNA in situ) PMID:7731967
- Tgfb3: (TS24, RNA in situ) PMID:1723948
- Lrig3: (TS22, RNA in situ) PMID:34321999
- Cbln4: (TS28, RNA in situ) PMID:16930405
- Pcdha6: (TS28, RNA in situ) PMID:9655502
- Erbb2: (TS27, RT-PCR) PMID:16488402; (TS28, western) PMID:16488402; 2 more
- Tfap2e: (TS25, RNA in situ) PMID:14572467; (TS27, RNA in situ) PMID:14572467; 1 more
- Nsdhl: (TS27, immunohistochemistry) PMID:19631568
- Pcdha12: (TS28, RNA in situ) PMID:9655502
- Cdhr1: (TS22, RNA in situ) PMID:34321999; (TS28, RNA in situ) PMID:19580868
- Rgma: (TS24, RNA in situ) PMID:23457482; (TS22, RNA in situ) PMID:15053976; 1 more
- Egfr (epidermal growth factor receptor): (TS28, western) PMID:16488402; (TS28, RT-PCR) PMID:16488402; 2 more
- Mef2c: (TS28, RNA in situ) PMID:19302145; (TS25, RNA in situ) PMID:9188042; 2 more
- Inpp5f: (TS23, RNA in situ) PMID:21424340; (TS25, RNA in situ) PMID:21424340; 2 more
- Lhx2: (TS28, RNA in situ) PMID:17329426
- Kif17: (TS28, immunohistochemistry) PMID:10846156
- Neurl1b: (TS28, RNA in situ) PMID:19723503
- Mir344c (microRNA 344c): (TS28, RNA in situ) PMID:27034842
- Tnk2: (TS28, immunohistochemistry) PMID:16052498; (TS28, RNA in situ) PMID:16750431; 1 more
- Ptprd: (TS24, RNA in situ) PMID:9784606; (TS28, immunohistochemistry) PMID:27026654; 2 more
- Neto1: (TS28, RNA in situ) PMID:15464227
- Clic4 (chloride intracellular channel 4): (TS28, RNA in situ) PMID:24886590
- Scg5: (TS28, RNA in situ) PMID:7824189
- Pcdha4: (TS28, RNA in situ) PMID:9655502
- Cpa6: (TS28, RNA in situ) PMID:15950771
- Lingo1: (TS24, immunohistochemistry) PMID:18186492; (TS28, immunohistochemistry) PMID:18186492; 1 more
- L1cam: (TS28, immunohistochemistry) PMID:1723996; (TS27, immunohistochemistry) PMID:1723996
- Tmem50b: (TS28, RNA in situ) PMID:18541381
- Rtn4rl1: (TS28, RNA in situ) PMID:14664809
- Tuba8: (TS28, RNA in situ) PMID:19896110; (TS28, RNA in situ) PMID:20466094
- Gad1: (TS27, immunohistochemistry) PMID:18260139; (TS28, knock-in reporter) PMID:22886731
- Rgs4: (TS28, RNA in situ) PMID:19302145
- Nek7: (TS28, RNA in situ) PMID:11744387
- Erbb4: (TS27, RT-PCR) PMID:16488402; (TS28, western) PMID:16488402; 4 more
- Atp10a: (TS28, RNA in situ) PMID:11015572
- Npy1r: (TS28, RNA in situ) PMID:9722158
- Cdh13: (TS23, RNA in situ) PMID:17278136; (TS27, RNA in situ) PMID:17278136; 1 more
- Tsc22d4: (TS28, RNA in situ) PMID:15895388
- Neo1: (TS28, RNA in situ) PMID:23457482; (TS24, RNA in situ) PMID:23457482
- Eml4 (echinoderm microtubule associated protein like 4): (TS28, RNA in situ) PMID:17196341
- Prnp: (TS28, RNA in situ) PMID:20394048
- Atp8a1 (ATPase phospholipid transporting 8A1): (TS28, RNA in situ) PMID:11015572
- Npy5r: (TS28, RNA in situ) PMID:9722158
- Hrk: (TS28, RNA in situ) PMID:9555074
- Zfp521: (TS23, RNA in situ) PMID:21194568; (TS26, RNA in situ) PMID:21194568
- Cntn5: (TS28, immunohistochemistry) PMID:28346043; (TS28, RNA in situ) PMID:28346043
- Pcdha7: (TS28, RNA in situ) PMID:9655502
- Foxj1 (forkhead box J1): (TS28, RNA in situ) PMID:21697387
- Bclaf1: (TS23, RNA in situ) PMID:21194568
- Tfap2b (transcription factor AP-2 beta): (TS23, RNA in situ) PMID:21194568
- Prickle1: (TS28, RNA in situ) PMID:16487141
- Atp8a2: (TS28, RNA in situ) PMID:11015572
- Rgmb: (TS24, RNA in situ) PMID:23457482; (TS28, RNA in situ) PMID:23457482
- Pafah1b1: (TS28, RNA in situ) PMID:11231056
- Nfib: (TS28, immunohistochemistry) PMID:22886731
- Negr1: (TS27, RNA in situ) PMID:34599206; (TS24, RNA in situ) PMID:34599206
- Nfia: (TS28, immunohistochemistry) PMID:22886731
- Fat3: (TS28, RNA in situ) PMID:17131403; (TS27, RNA in situ) PMID:17131403
- Celsr3: (TS28, RNA in situ) PMID:16487141
- Dvl3: (TS28, RNA in situ) PMID:16487141
- Gprin1: (TS28, immunohistochemistry) PMID:18729205; (TS27, RNA in situ) PMID:18729205; 1 more
- Mbd5: (TS28, knock-in reporter) PMID:25001218
- Mef2a (myocyte enhancer factor 2A): (TS28, immunohistochemistry) PMID:9013788
- Nrg2: (TS28, RT-PCR) PMID:16488402; (TS26, RT-PCR) PMID:16488402; 1 more
- Abi1: (TS28, RNA in situ) PMID:10995551
- 4933409K07Rik: (TS28, RNA in situ) PMID:16901643
- Epha3: (TS24, immunohistochemistry) PMID:15892098
- Id2: (TS27, RNA in situ) PMID:21194568; (TS27, RNA in situ) PMID:8224536; 3 more
- Ube2e1: (TS22, RNA in situ) PMID:22783725; (TS24, RNA in situ) PMID:22783725
- Pitpnm1: (TS28, RNA in situ) PMID:12562526; (TS23, RNA in situ) PMID:12562526
- Sema3a: (TS23, RNA in situ) PMID:11027230
- Ndp (Norrie disease (pseudoglioma) (human)): (TS28, RNA in situ) PMID:8789439
- Mafb: (TS23, RNA in situ) PMID:21194568; (TS26, RNA in situ) PMID:21194568
- Kcnh2: (TS28, RNA in situ) PMID:14643686
- Lnx1: (TS28, RNA in situ) PMID:11922143
- Abi3bp: (TS26, RNA in situ) PMID:19302145; (TS28, immunohistochemistry) PMID:19302145; 2 more
- Grm8: (TS28, RNA in situ) PMID:7722646
- Tiam2: (TS28, RNA in situ) PMID:11900975
- Nr4a2: (TS27, RNA in situ) PMID:18260139
- Adcy2: (TS28, RNA in situ) PMID:16615126
- Pcdha5 (protocadherin alpha 5): (TS28, RNA in situ) PMID:9655502
- Srgap1: (TS22, RNA in situ) PMID:19137586; (TS27, RNA in situ) PMID:11672528; 2 more
- Nrg3: (TS28, RT-PCR) PMID:16488402; (TS27, RT-PCR) PMID:16488402; 1 more
- Slc12a5: (TS28, RNA in situ) PMID:14648690; (TS23, RNA in situ) PMID:14648690; 2 more
- Mtmr2: (TS28, RNA in situ) PMID:12045210
- Ophn1: (TS28, RNA in situ) PMID:12932438
- Cdh11: (TS28, RNA in situ) PMID:17278136; (TS23, RNA in situ) PMID:17278136; 2 more
- Tbr1: (TS28, immunohistochemistry) PMID:19948250; (TS28, RNA in situ) PMID:12128215; 1 more
- Uqcc1: (TS28, RNA in situ) PMID:11118897
- Slitrk3: (TS28, RNA in situ) PMID:19924824
- Pdcd10 (programmed cell death 10): (TS28, RNA in situ) PMID:16455310
- Ntng1: (TS27, RNA in situ) PMID:11804778
- Lrrtm3: (TS28, RNA in situ) PMID:12676565
- Prickle2: (TS28, RNA in situ) PMID:16487141
- Gpr12: (TS28, RNA in situ) PMID:12574419
- Emx1: (TS28, immunohistochemistry) PMID:8843394; (TS28, RNA in situ) PMID:8743751; 2 more
- Lmo4: (TS22, RNA in situ) PMID:17329426
- Calb2: (TS26, immunohistochemistry) PMID:12574418; (TS26, immunohistochemistry) PMID:11050238; 1 more
- Lrrtm4: (TS28, RNA in situ) PMID:12676565
- Krit1: (TS28, RNA in situ) PMID:16455310
- Dlx1: (TS28, RNA in situ) PMID:1363370
- Nrp1: (TS22, RNA in situ) PMID:17329426; (TS28, RNA in situ) PMID:17329426; 1 more
- Cadps2: (TS28, immunohistochemistry) PMID:16506193
- Bace2: (TS28, RNA in situ) PMID:11032903
- Plagl1: (TS28, RNA in situ) PMID:11578877
- Rora: (TS28, RNA in situ) PMID:9220474; (TS28, RNA in situ) PMID:14966198; 1 more
- Dscaml1 (DS cell adhesion molecule like 1): (TS28, RNA in situ) PMID:11453658
- Mef2d: (TS27, RNA in situ) PMID:8614558; (TS28, RNA in situ) PMID:8614558
- Cbln1: (TS28, RNA in situ) PMID:16930405
- Cip2a: (TS28, immunohistochemistry) PMID:20447748
- Flt3: (TS28, RNA in situ) PMID:7917833
- Prkag1: (TS28, immunohistochemistry) PMID:10098881
- Adam11: (TS28, RNA in situ) PMID:12088751
- Nfix: (TS26, RNA in situ) PMID:21194568
- Clcn3 (chloride channel, voltage-sensitive 3): (TS28, RNA in situ) PMID:7665160
- Smarca2: (TS26, RNA in situ) PMID:21194568; (TS23, RNA in situ) PMID:21194568
- Nexmif: (TS28, RNA in situ) PMID:22531377; (TS25, RNA in situ) PMID:22531377; 1 more
- Pip4k2a: (TS28, RNA in situ) PMID:15018809
- Nts: (TS27, knock-in reporter) PMID:27073125
- Sh2d3c: (TS27, RNA in situ) PMID:20881139
- Vangl2: (TS28, RNA in situ) PMID:16487141
- Kif26a: (TS27, RNA in situ) PMID:41360914; (TS28, RNA in situ) PMID:41360914
- Sema6a: (TS28, RNA in situ) PMID:9204478
- Vangl1: (TS28, RNA in situ) PMID:16487141
- Pcdha9 (protocadherin alpha 9): (TS28, RNA in situ) PMID:9655502
- Fjx1 (four jointed box 1): (TS28, RNA in situ) PMID:10072791
- Galnt17: (TS28, RNA in situ) PMID:7808217
- H2-M3: (TS28, RNA in situ) PMID:26040564; (TS27, RNA in situ) PMID:26040564
- Mtpn: (TS23, RNA in situ) PMID:21194568
- Slitrk5: (TS28, RNA in situ) PMID:19924824
- Lrrtm2: (TS28, RNA in situ) PMID:12676565
- Tbx21: (TS28, immunohistochemistry) PMID:19302145; (TS28, RNA in situ) PMID:12128215; 1 more
- Ptprs: (TS28, RNA in situ) PMID:9784606
- Nos3: (TS26, immunohistochemistry) PMID:9237484
- Auts2: (TS28, RNA in situ) PMID:19948250
- Esr2: (TS26, immunohistochemistry) PMID:17159139
- Pnck: (TS28, RNA in situ) PMID:17056143
- Kirrel3 (kirre like nephrin family adhesion molecule 3): (TS25, RNA in situ) PMID:15908127; (TS28, RNA in situ) PMID:15908127
- Nefh: (TS28, immunohistochemistry) PMID:10846156
- Cdh8: (TS27, RNA in situ) PMID:17278136; (TS23, RNA in situ) PMID:17278136; 1 more
- Rtn4rl2: (TS28, RNA in situ) PMID:14664809
- Tjp1: (TS28, immunohistochemistry) PMID:8201022
- Eno2: (TS28, immunohistochemistry) PMID:8201022
- Pip5k1c: (TS28, RNA in situ) PMID:15018809
- Cdh10: (TS28, RNA in situ) PMID:17278136; (TS27, RNA in situ) PMID:17278136; 1 more
- Cdh4: (TS28, RNA in situ) PMID:17278136; (TS27, RNA in situ) PMID:17278136
- Fhl2: (TS26, RNA in situ) PMID:21194568; (TS23, RNA in situ) PMID:21194568
- Adcy9: (TS28, RNA in situ) PMID:16615126
- Slc30a3: (TS28, RNA in situ) PMID:12401442
- Lsamp: (TS27, RNA in situ) PMID:34599206; (TS28, RNA in situ) PMID:34599206; 1 more
- Pag1: (TS28, RNA in situ) PMID:21915273
- Tspan5: (TS28, RNA in situ) PMID:11472858; (TS27, RNA in situ) PMID:11472858
- Unc5c: (TS28, RNA in situ) PMID:23457482; (TS24, RNA in situ) PMID:23457482
- Dlg1 (discs large MAGUK scaffold protein 1): (TS28, RNA in situ) PMID:18618587
- Six3: (TS28, RNA in situ) PMID:15973738; (TS27, RNA in situ) PMID:15973738
- Nwd1: (TS28, immunohistochemistry) PMID:30004576
- Wif1: (TS27, RNA in situ) PMID:18586116; (TS28, RNA in situ) PMID:18586116
- Abi2: (TS28, RNA in situ) PMID:10995551
- Calu: (TS27, immunohistochemistry) PMID:22178608
- Nmb: (TS28, RNA in situ) PMID:19302145
- Ryr3: (TS28, RNA in situ) PMID:10788707
- Med1 (mediator complex subunit 1): (TS28, RNA in situ) PMID:12270043
- Adcy6: (TS28, RNA in situ) PMID:16615126
- Fblim1: (TS26, RNA in situ) PMID:21194568
- Sema4f: (TS28, RNA in situ) PMID:21945643; (TS27, RNA in situ) PMID:21945643; 3 more
- Pip4k2b: (TS28, RNA in situ) PMID:15018809
- Srgap3: (TS24, RNA in situ) PMID:19137586; (TS22, RNA in situ) PMID:19137586; 1 more
- Grm1: (TS27, RNA in situ) PMID:14572467; (TS28, RNA in situ) PMID:14572467
- Eomes: (TS28, immunohistochemistry) PMID:30332643; (TS28, knock-in reporter) PMID:19830823; 2 more
- Tshz1: (TS26, knock-in reporter) PMID:24487590
- Crybb2 (crystallin, beta B2): (TS28, immunohistochemistry) PMID:18385073
- Reln: (TS28, RNA in situ) PMID:9337136; (TS28, RNA in situ) PMID:31521773; 6 more
- Sema3f: (TS28, RNA in situ) PMID:20006658
- Sema6c: (TS28, RNA in situ) PMID:17029982
- Neto2 (neuropilin (NRP) and tolloid (TLL)-like 2): (TS28, RNA in situ) PMID:15464227; (TS26, RNA in situ) PMID:15464227
- Actl6b: (TS23, immunohistochemistry) PMID:12368262
- Pip5k1b (phosphatidylinositol-4-phosphate 5-kinase, type 1 beta): (TS28, RNA in situ) PMID:15018809
- Cdk5r1 (cyclin dependent kinase 5, regulatory subunit 1): (TS26, RNA in situ) PMID:11859196
- Shtn1: (TS27, immunohistochemistry) PMID:30332643
- Erbb3: (TS27, western) PMID:16488402; (TS28, RT-PCR) PMID:16488402; 4 more
- Epm2a: (TS28, RNA in situ) PMID:11355878
- Extl3: (TS28, RNA in situ) PMID:15246697
- Uchl1 (ubiquitin carboxy-terminal hydrolase L1): (TS28, immunohistochemistry) PMID:19580868
- Kcnip3 (Kv channel interacting protein 3, calsenilin): (TS28, RNA in situ) PMID:16112838
- Unc5b (unc-5 netrin receptor B): (TS28, RNA in situ) PMID:23457482; (TS24, RNA in situ) PMID:23457482
- Prmt8: (TS28, immunohistochemistry) PMID:19576965; (TS28, RNA in situ) PMID:17512914
- Sall1: (TS27, immunohistochemistry) PMID:18260139
- Cxadr: (TS26, RNA in situ) PMID:16841169; (TS28, RNA in situ) PMID:16841169; 1 more
- Bsg: (TS28, RNA in situ) PMID:9572580
- Lrrk2: (TS28, RNA in situ) PMID:20403420
- Tubb3: (TS28, immunohistochemistry) PMID:22886731
- Ntm: (TS24, RNA in situ) PMID:34599206; (TS27, RNA in situ) PMID:34599206; 1 more
- Zbtb18: (TS28, RNA in situ) PMID:17447250
- Lrrk1: (TS28, RNA in situ) PMID:23675505
- Camk1g: (TS28, RNA in situ) PMID:17056143
- Cdh2: (TS28, RNA in situ) PMID:17278136
- Ablim1: (TS26, RNA in situ) PMID:21194568; (TS23, RNA in situ) PMID:21194568
- Fmn2: (TS27, RNA in situ) PMID:10781961
- Hdac2: (TS28, immunohistochemistry) PMID:18651664
- Camk2b: (TS28, RNA in situ) PMID:19302145
- Rnf7: (TS27, knock-in reporter) PMID:30269386; (TS28, knock-in reporter) PMID:30269386; 1 more
- Sorcs3: (TS28, RNA in situ) PMID:24715575
- Stmn2: (TS23, RNA in situ) PMID:21194568; (TS26, RNA in situ) PMID:21194568
- Dkc1: (TS28, RNA in situ) PMID:10903840
- Iglon5: (TS28, RNA in situ) PMID:34599206; (TS27, RNA in situ) PMID:34599206; 1 more
- Ptprz1: (TS26, immunohistochemistry) PMID:10861539
- Phactr2: (TS27, RNA in situ) PMID:22766235; (TS28, RNA in situ) PMID:22766235
- H2-T22 (histocompatibility 2, T region locus 22): (TS28, RNA in situ) PMID:26040564
- Opcml: (TS24, RNA in situ) PMID:34599206; (TS28, RNA in situ) PMID:34599206; 1 more
- Podxl: (TS28, RNA in situ) PMID:15661640; (TS27, RNA in situ) PMID:15661640
- Ncam1: (TS27, immunohistochemistry) PMID:1723996
- Pcsk5: (TS28, RNA in situ) PMID:16354705
- Plp1: (TS28, immunohistochemistry) PMID:12966208; (TS25, immunohistochemistry) PMID:12966208
- Pcdha10: (TS28, RNA in situ) PMID:9655502
- Pcdha11: (TS28, RNA in situ) PMID:9655502
- Ttc3: (TS28, RNA in situ) PMID:10473140
- Efna5: (TS24, immunohistochemistry) PMID:20738842
- Nr2f1: (TS23, RNA in situ) PMID:21194568; (TS26, RNA in situ) PMID:21194568
- Cul5 (cullin 5): (TS26, knock-in reporter) PMID:30269386; (TS27, knock-in reporter) PMID:30269386; 3 more
- Dvl1: (TS28, RNA in situ) PMID:16487141
- Bcl11a: (TS23, RNA in situ) PMID:21194568
- Srgap2: (TS22, RNA in situ) PMID:19137586; (TS24, RNA in situ) PMID:19137586; 1 more
- Gad2: (TS27, immunohistochemistry) PMID:18260139
- Pip4k2c: (TS28, RNA in situ) PMID:15018809
- Trmt1l: (TS28, knock-in reporter) PMID:17198746
- Mboat7: (TS26, immunohistochemistry) PMID:23097495
